Organism: Caenorhabditis elegans
Source: WormBase anatomy annotations

Genes expressed here (16):
- mig-2 (Ras-related C3 botulinum toxin substrate 1;Signal recognition particle protein): WBPaper00002878
- mig-13 (Abnormal cell migration protein 13): WBPaper00042520
- mab-5 (Homeobox protein mab-5): WBPaper00055913
- toe-2 (Target of ERK kinase mpk-1): WBPaper00045422
- ceh-20 (Homeobox protein ceh-20): WBPaper00025016
- ani-1 (Anillin-like protein 1): WBPaper00046615
- cor-1 (Coronin-like protein cor-1): WBPaper00042520
- unc-40 (Netrin receptor unc-40): WBPaper00002571
- vang-1 (Vang-like protein): WBPaper00055913
- cam-1 (Tyrosine-protein kinase receptor cam-1): WBPaper00003653; WBPaper00046000
- mom-5 (Protein mom-5): WBPaper00046000
- sax-3 (Protein sax-3): WBPaper00061210
- lin-32 (Protein lin-32): WBPaper00044937
- egl-46 (Transcription factor egl-46): WBPaper00004624
- pig-1 (Maternal embryonic leucine zipper kinase): WBPaper00027680
- pry-1 (Axin-like protein pry-1): WBPaper00005278

Structure: QR.p
post-embryonic cell of pedigree QR.p
Identifier: WBbt:0007281
Parent terms: is a post-embryonic cell
